extracellular region
Caenorhabditis elegans, Gene Ontology annotations

The space external to the outermost structure of a cell. For cells without external protective or external encapsulating structures this refers to space outside of the plasma membrane. This term covers the host cell environment outside an intracellular parasite.

Identifier: GO:0005576
Synonyms: extracellular
Parent terms: is a cellular anatomical structure
Child terms with annotated genes: external encapsulating structure (99); synaptic cleft (3); extracellular organelle (3); perivitelline space (1); extracellular protein-containing complex (5)
Aspect: cellular component
Evidence codes: EXP inferred from experiment; IBA biological aspect of ancestor; IC inferred by curator; IDA direct assay; IEA electronic annotation; IMP mutant phenotype; ISM sequence model; ISS sequence or structural similarity; NAS non-traceable author statement; TAS traceable author statement

Genes annotated directly (107):
- lev-9 (Protein lev-9): located in, IDA PMID:19794415; IEA
- dsl-1 (Delta-like protein dsl-1): located in, EXP PMID:14960273; IEA
- pxn-2 (Peroxidasin homolog pxn-2): is active in, IBA | located in, EXP PMID:20876652; EXP PMID:25475546; IEA
- dpy-10 (Cuticle collagen dpy-10): located in, NAS PMID:8241567
- cpr-4 (Cathepsin B-like cysteine proteinase 4): is active in, IBA | located in, IDA PMID:28723894; IEA
- cnc-2 (CaeNaCin (Caenorhabditis bacteriocin)): located in, ISM PMID:15048112
- unc-6 (Netrin unc-6): located in, TAS
- lin-3 (EGF-like domain-containing protein;Protein lin-3): located in, ISS PMID:1641037
- flp-6 (QQDSEVEREMM): is active in, IC PMID:34477553 | located in, IEA
- let-268 (Procollagen-lysine,2-oxoglutarate 5-dioxygenase): located in, ISS; IEA
- hrg-7 (Aspartic protease 10): located in, EXP PMID:28581477; IEA
- grd-5 (Ground-like domain-containing protein): located in, ISS PMID:10523520
- col-34 (Cuticle collagen 34): located in, NAS PMID:1398138
- flp-21 (GLGPRPLRF-amide): located in, IC PMID:14555955; IEA
- ace-1 (Acetylcholinesterase 1): is active in, IBA | located in, IDA PMID:8144590; IEA
- daf-28 (uncharacterized protein): located in, IDA PMID:17289575; IEA
- ilc-17.1 (Interleukin cytokine-related protein 17.1): located in, IDA PMID:28099418; IEA
- manf-1 (Mesencephalic astrocyte-derived neurotrophic factor homolog): is active in, IBA | located in, ISS; IEA
- nas-37 (Zinc metalloproteinase nas-37): is active in, IBA | located in, IDA PMID:15539494; IEA
- ins-39 (INSulin related): is active in, IC PMID:38769103
- clec-49 (C-type lectin domain-containing protein): located in, ISS PMID:10469567
- oig-4 (Immunoglobulin domain-containing protein oig-4): located in, IDA PMID:21252855; IEA
- egl-3 (Neuroendocrine convertase 2): is active in, IBA | located in, NAS PMID:24671950; IEA
- abf-2 (Antibacterial factor-related peptide 2): located in, NAS PMID:11772394; IEA
- cpl-1 (Cathepsin L-like): is active in, IBA | located in, IDA PMID:11707440; EXP PMID:15456850; IDA PMID:16857685; IEA
- sod-4 (Extracellular superoxide dismutase;Superoxide dismutase): is active in, IBA | located in, IDA PMID:9628580; IEA
- flp-11 (SPLDEEDFAPESPLQ-amide): located in, IC PMID:16377032; IEA
- daf-7 (Dauer larva development regulatory growth factor daf-7): is active in, IBA | located in, IDA PMID:26218657; IEA; ISS PMID:8910282
- casy-1 (Calsyntenin C-terminal domain-containing protein;Secreted calsyntenin-1): located in, IDA PMID:18381821; IEA
- wrt-8 (Warthog protein 8 N-product): located in, NAS PMID:8689684; IEA
- qua-1 (Protein qua-1): located in, EXP PMID:16502424; IEA
- mlt-10 (Molting protein mlt-10): located in, IDA PMID:20335506; IEA
- flp-7 (TPMQRSSMVRF-amide 2): located in, IDA PMID:28128367; IEA
- scl-5 (SCP domain-containing protein): is active in, IBA | located in, ISS
- col-19 (Cuticle collagen 19): located in, NAS PMID:2753356
- grd-7 (Ground-like domain-containing protein): located in, ISS PMID:10523520
- cpi-2 (Cystatin cpi-2): is active in, IBA | located in, IDA PMID:16857685; IEA
- gpx-4 (Glutathione peroxidase): located in, IEA; ISS PMID:23593298
- sqt-3 (Collagen triple helix repeat protein;Cuticle collagen 1): located in, NAS PMID:2578467; IEA
- nlp-40 (Peptide P4): located in, IDA PMID:23583549; IEA
- lipl-3 (Lipase lipl-3): located in, EXP PMID:23604316; IEA
- wrt-4 (Warthog protein 4 N-product): located in, NAS PMID:8689684; IEA
- dex-1 (Dendrite extension defective protein 1): located in, EXP PMID:30409788; IEA
- lipl-5 (Lipase lipl-5): located in, EXP PMID:31340142; IEA
- mom-2 (Protein mom-2): is active in, IBA | located in, IEA; ISS PMID:9288749
- mnr-1 (Menorin): is active in, IBA | located in, IDA PMID:24120132; IEA
- epi-1 (Laminin-like protein epi-1): located in, EXP PMID:12783803; IEA
- asp-6 (Aspartic protease 6): located in, IDA PMID:17081123; IEA
- wrt-5 (Warthog protein 5): located in, IEA; ISS PMID:10523520
- flp-16 (GQTFVRF-amide): located in, TAS PMID:16187307; IEA
- famk-1 (Extracellular serine/threonine protein kinase CeFam20): is active in, IBA | located in, ISS; IEA
- let-653 (Protein let-653): located in, IDA PMID:27482894; EXP PMID:33141826; IEA
- asm-3 (Putative sphingomyelin phosphodiesterase asm-3;Sphingomyelin phosphodiesterase): is active in, IBA | located in, ISS; IEA
- grd-3 (Ground-like domain-containing protein): located in, ISS PMID:10523520
- gars-1 (Glycine--tRNA ligase): located in, ISS; IEA
- her-1 (Protein her-1): is active in, IBA | located in, IDA PMID:15289613; IEA
- flp-13 (SPSAVPLIRF-amide): located in, IC PMID:11527423; IEA
- lipl-1 (Lipase lipl-1): located in, EXP PMID:23604316; IEA
- nlp-29 (QWGYGGY-amide): is active in, IDA PMID:40226512 | located in, IEA; ISM PMID:11717458
- aaim-1 (Protein aaim-1): located in, IDA PMID:34994689; IEA
- asm-2 (Sphingomyelin phosphodiesterase 2): is active in, IBA | located in, IDA PMID:9603947; IEA
- dbl-1 (Protein dbl-1): is active in, IBA | located in, IEA; ISS PMID:9847238
- lpr-3 (Lipocalin domain-containing protein): located in, ISS PMID:19269285
- lpr-2 (LiPocalin-Related protein): located in, ISS PMID:19269285
- sysm-1 (ShKT domain-containing protein): is active in, ISM PMID:17096597
- gpx-3 (Glutathione peroxidase 3): located in, IEA; ISS PMID:23593298
- cpz-1 (Cathepsin Z-1): is active in, IBA | located in, EXP PMID:14630920; IDA PMID:16857685; IEA
- gpx-6 (Glutathione peroxidase): located in, ISS PMID:23593298
- nlp-12 (Neuropeptide-Like Protein): located in, IC PMID:18339709
- ddo-3 (D-aspartate oxidase 3): located in, IDA PMID:30387556; IEA
- aex-5 (Endoprotease aex-5): located in, IDA PMID:18852466; IEA
- col-99 (Cuticle collagen 99;Putative cuticle collagen 99): located in, IDA PMID:26667623
- dyf-7 (Protein dyf-7): located in, EXP PMID:19344940; IEA
- col-40 (Cuticle collagen 40): located in, NAS PMID:8299960
- mec-9 (Kunitz/Bovine pancreatic trypsin inhibitor domain protein): located in, TAS PMID:8562083; IEA
- osm-8 (Osmotic avoidance abnormal protein 8): located in, IMP PMID:21253570; IEA
- wrt-1 (Warthog protein 1 N-product): located in, NAS PMID:8689684; IEA
- flp-18 (SVPGVLRF-amide 3): located in, IC PMID:11527423; IC PMID:14555955; IEA
- grd-2 (Ground-like domain-containing protein): located in, IEA; ISS PMID:10523520
- let-756 (Protein let-756): is active in, IBA | located in, IDA PMID:15199049; IDA PMID:16487967; IDA (adjacent to body wall muscle cell) PMID:16495308
- nrf-5 (Nose resistant to fluoxetine protein 5): is active in, IBA | located in, IDA PMID:22727700; IEA
- hrg-3 (Heme Responsive Gene): located in, IDA PMID:21620137
- lpr-4 (Lipocalin domain-containing protein): located in, ISS PMID:19269285
- osm-11 (Notch ligand osm-11): is active in, IBA | located in, IDA PMID:18700817; IDA PMID:21549604
- lon-8 (Protein lon-8): located in, EXP PMID:17374156; IEA
- swm-1 (Serine protease inhibitor swm-1): located in, IDA PMID:30470702; IEA
- dyf-4 (Protein dyf-4): located in, EXP PMID:34115759; IEA
- ins-6 (putative insulin-like peptide beta-type 5): located in, IEA; ISS PMID:12654724
- asm-1 (Sphingomyelin phosphodiesterase 1): is active in, IBA | located in, IDA PMID:9603947; IEA
- lect-2 (Leukocyte cell-derived chemotaxin-2 homolog): located in, EXP PMID:27451901; EXP PMID:27705746; IEA
- madd-4 (Protein madd-4): located in, IDA PMID:22014523; EXP PMID:24896188; IEA
- ost-1 (Kazal-like domain-containing protein;SPARC): located in, IDA PMID:7760737; IEA
- try-5 (Trypsin-like protease try-5): is active in, IBA | located in, IDA PMID:22125495; IDA PMID:30470702; IEA
- col-14 (Cuticle collagen 14;Nematode cuticle collagen N-terminal domain-containing protein): located in, NAS PMID:2753356
- mig-17 (Metalloprotease mig-17): located in, IDA PMID:14688791; IDA PMID:16354716
- lpr-6 (LiPocalin-Related protein): located in, ISS PMID:19269285
- svh-1 (Serine protease svh-1): located in, IEA; ISS PMID:22388962
- lury-1 (LURY-1-2): located in, EXP PMID:28847365; IEA
- ins-35 (INSulin related): is active in, IDA PMID:26838180
- gpx-5 (Glutathione peroxidase): located in, IEA; ISS PMID:23593298
- snet-1 (Protein snet-1): located in, NAS PMID:20929849; IEA
- unc-129 (BMP-like protein unc-129): is active in, IBA | located in, IEA; ISS PMID:9685266
- sym-1 (Leucine-rich repeat-containing protein let-4): located in, IDA PMID:10471705
- ilys-3 (Invertebrate-type lysozyme 3): located in, EXP PMID:27525822; IEA
- pnc-1 (nicotinamidase): located in, IDA PMID:19820182
- lam-3 (Laminin subunit alpha lam-3): located in, EXP PMID:12783803; IEA
- slt-1 (Slit homolog 1 protein): located in, IEA; ISS PMID:11604136

Genes annotated directly: located in, IEA (272):
abf-1, adt-1, adt-2, adt-3, asah-1, asp-1, asp-12, asp-13, asp-15, asp-16, asp-17, asp-18, asp-2, asp-3, asp-4, asp-5, asp-7, asp-8, asp-9, B0403.3, btb-14, C03H5.4, C07E3.9, C07G3.10, C08F11.12,
C08F11.17, C27B7.7, C27D9.2, C31H1.5, C35A5.6, C39D10.7, C44B12.6, C44B7.5, C50D2.7, cah-1, cah-2, cah-5, cbd-1, cbn-1, chtb-1, cle-1, clec-160, clec-161, clec-162, clec-180, clec-91, cpg-1, cpg-2, crb-1, cri-2,
crim-1, cubn-1, cut-1, cut-2, cutl-28, dao-4, dpy-11, dpy-17, E01G6.1, E02H4.4, EGAP4.1, endu-1, exc-13, F07F6.7, F07F6.8, F14F9.5, F25D1.3, F26C11.3, F26G1.11, F26G1.3, F32A5.4, F35C11.5, F37H8.5, F38A5.22, F46C5.4,
F48C5.2, F54E2.2, far-1, far-2, far-3, far-4, far-5, far-6, far-7, far-8, fbl-1, flp-1, flp-14, flp-17, flp-19, flp-22, flp-23, flp-24, flp-25, flp-26, flp-27, flp-3, flp-4, flp-5, flp-8,
flp-9, gdi-1, gpla-1, H10E21.4, H27A22.1, heh-1, hpx-2, hrg-11.2, hrg-11.3, hrg-11.4, ins-11, ins-13, ins-15, ins-17, ins-19, ins-2, ins-20, ins-21, ins-22, ins-23, ins-24, ins-25, ins-26, ins-27, ins-28,
ins-29, ins-3, ins-30, ins-31, ins-32, ins-33, ins-37, ins-4, ins-5, ins-7, ins-8, ins-9, irg-7, K07D4.5, K10C3.4, kal-1, lbp-1, lbp-2, lbp-3, lea-1, lipl-2, lmd-4, lmd-5, lrpc-1, mab-20,
mihp-1, ndnf-1, nlp-13, nlp-28, nlp-30, nlp-31, nlp-32, nlp-33, nlp-4, nlp-68, nlp-8, ntc-1, oig-1, pdf-1, perm-5, pghm-1, pgrn-1, pqn-74, R01E6.2, R02F2.4, R05A10.4, R08F11.7, sbt-1, smoc-1, spi-1,
T21B6.3, T27E4.5, T28C12.6, tag-131, tep-1, test-1, timp-1, try-14, ttr-1, ttr-10, ttr-11, ttr-12, ttr-13, ttr-14, ttr-15, ttr-16, ttr-17, ttr-18, ttr-19, ttr-2, ttr-20, ttr-21, ttr-22, ttr-23, ttr-24,
ttr-25, ttr-26, ttr-27, ttr-28, ttr-29, ttr-3, ttr-30, ttr-31, ttr-32, ttr-33, ttr-34, ttr-35, ttr-36, ttr-37, ttr-38, ttr-39, ttr-40, ttr-41, ttr-43, ttr-44, ttr-45, ttr-46, ttr-47, ttr-48, ttr-49,
ttr-5, ttr-50, ttr-51, ttr-52, ttr-53, ttr-54, ttr-55, ttr-56, ttr-58, ttr-59, ttr-6, ttr-7, ttr-8, ttr-9, txt-8, ule-1, ule-4, vit-1, vit-2, vit-3, vit-4, vit-5, vit-6, wrt-2, wrt-3,
wrt-6, wrt-7, wrt-9, Y32F6A.5, Y45F10C.2, Y45F10C.4, Y48G1C.13, Y52B11A.8, Y69A2AL.2, Y73F4A.1, Y73F4A.2, ZC168.2, ZC412.3, ZC84.1, zig-2, zig-3, zig-4, zig-5, zig-6, zig-7, zig-8, ZK669.3

Genes annotated directly: is active in, IBA (144):
- ace-3 (Carboxylic ester hydrolase)
- anp-1 (Aminopeptidase)
- argk-1 (arginine kinase)
- C03H12.1 (PITH domain-containing protein;Thioredoxin domain-containing protein)
- C05C9.1 (BPI2 domain-containing protein)
- C06E8.5 (Lipid-binding serum glycoprotein C-terminal domain-containing protein)
- C06G1.1 (Lipid-binding serum glycoprotein C-terminal domain-containing protein)
- C28G1.2 (Serpin domain-containing protein)
- C32B5.13 (Peptidase C1A papain C-terminal domain-containing protein)
- C32B5.7 (Peptidase C1A papain C-terminal domain-containing protein)
- C47A10.12 (uncharacterized protein)
- C50B6.7 (Alpha-amylase)
- C55C3.1 (BPI2 domain-containing protein)
- cht-4 (GH18 domain-containing protein)
- cpd-1 (Peptidase M14 domain-containing protein)
- cpd-2 (Peptidase M14 domain-containing protein)
- cpi-1 (Cystatin cpi-1)
- cpr-1 (Gut-specific cysteine proteinase)
- cpr-2 (Peptidase C1A papain C-terminal domain-containing protein)
- cpr-3 (Cathepsin B-like cysteine proteinase 3)
- cpr-5 (Cathepsin B-like cysteine proteinase 5)
- cpr-6 (Cathepsin B-like cysteine proteinase 6)
- cpr-8 (Peptidase C1A papain C-terminal domain-containing protein)
- cpr-9 (Peptidase C1A papain C-terminal domain-containing protein)
- cpz-2 (cathepsin X)
- dos-1 (Delta and osm-11 homolog protein 1)
- dos-3 (Delta and OSM-11-like)
- egl-21 (Carboxypeptidase E)
- F01G10.10 (BPI2 domain-containing protein)
- F02D8.4 (Peptidase M14 domain-containing protein)
- F09B9.5 (SCP domain-containing protein)
- F10D11.6 (BPI1 domain-containing protein;Lipid-binding serum glycoprotein C-terminal domain-containing protein)
- F15D3.4 (SERPIN domain-containing protein)
- F15D4.4 (Peptidase C1A papain C-terminal domain-containing protein)
- F28A10.8 (Vitelline membrane outer layer protein 1)
- F29G6.1 (Kazal-like domain-containing protein)
- F32B5.1 (arginine kinase)
- F32H5.1 (Peptidase C1A papain C-terminal domain-containing protein)
- F35G2.1 (Sulfhydryl oxidase)
- F44A2.3 (Lipid-binding serum glycoprotein C-terminal domain-containing protein)
- F44G3.7 (SERPIN domain-containing protein)
- F46F5.13 (Vitelline membrane outer layer protein 1 homolog)
- F46H5.3 (putative arginine kinase F46H5.3)
- F47B7.2 (Sulfhydryl oxidase)
- F57B7.2 (SCP domain-containing protein)
- F58E2.5 (SCP domain-containing protein)
- F58E6.13 (DDE_Tnp_Tn3 domain-containing protein;EGF-like domain-containing protein;uncharacterized protein)
- famp-1 (ILEI/PANDER domain-containing protein;Transposase)
- gpn-1 (GlyPicaN)
- hex-1 (Beta-hexosaminidase A)
- K02E7.10 (Peptidase C1A papain C-terminal domain-containing protein)
- lon-2 (LONg)
- mif-2 (MIF-like protein mif-2)
- mif-3 (MIF-like protein mif-3)
- mif-4 (Macrophage migration inhibitory factor)
- mlt-11 (Papilin)
- mlt-7 (Peroxidase mlt-7 light chain)
- mnp-1 (Matrix non-peptidase homolog 1)
- nas-10 (Zinc metalloproteinase nas-10)
- nas-30 (Zinc metalloproteinase nas-30)
- osm-7 (uncharacterized protein)
- pam-1 (Puromycin-sensitive aminopeptidase)
- ppt-1 (Palmitoyl-protein thioesterase 1)
- pvf-1 (Platelet-derived growth factor (PDGF) family profile domain-containing protein)
- pxn-1 (Peroxidasin homolog pxn-1)
- R07E3.1 (Papain family cysteine protease;Pept_C1 domain-containing protein)
- R09F10.1 (Papain family cysteine protease)
- R105.1 (uncharacterized protein)
- R105.5 (Vitelline membrane outer layer protein 1)
- rnst-2 (Ribonuclease T2 protein rnst-2)
- scl-1 (SCP domain-containing protein)
- scl-10 (SCP domain-containing protein)
- scl-11 (SCP domain-containing protein)
- scl-12 (SCP domain-containing protein)
- scl-13 (SCP domain-containing protein)
- scl-14 (SCP domain-containing protein)
- scl-15 (SCP domain-containing protein)
- scl-17 (SCP domain-containing protein)
- scl-18 (SCP domain-containing protein)
- scl-19 (SCP domain-containing protein)
- scl-2 (SCP domain-containing protein)
- scl-20 (SCP domain-containing protein)
- scl-21 (SCP domain-containing protein)
- scl-23 (SCP domain-containing protein)
- scl-24 (SCP domain-containing protein)
- scl-25 (SCP domain-containing protein)
- scl-26 (SCP domain-containing protein)
- scl-27 (SCP domain-containing protein)
- scl-6 (SCP domain-containing protein)
- scl-7 (SCP domain-containing protein)
- scl-8 (SCP domain-containing protein)
- scl-9 (SCP domain-containing protein)
- skpo-1 (Peroxidase skpo-1)
- skpo-2 (peroxidase)
- skpo-3 (peroxidase)
- sul-1 (Putative extracellular sulfatase Sulf-1 homolog)
- T02H6.4 (But2 domain-containing protein)
- T02H6.7 (But2 domain-containing protein)
- T02H6.9 (Vitelline membrane outer layer protein 1)
- T06A4.1 (Peptidase M14 domain-containing protein;Zinc carboxypeptidase A 1)
- T06A4.3 (Peptidase M14 domain-containing protein;ShKT domain-containing protein)
- T10H10.2 (Sulfhydryl oxidase)
- T12E12.6 (Peptidase_M1 domain-containing protein)
- T19C3.5 (LBP/BPI/CETP family protein)
- tag-196 (Cathepsin F)
- tag-329 (Cysteine proteinase)
- tbh-1 (Tyramine beta-hydroxylase)
- try-10 (Peptidase S1 domain-containing protein)
- try-3 (Peptidase S1 domain-containing protein)
- try-4 (Peptidase S1 domain-containing protein)
- try-9 (Peptidase S1 domain-containing protein)
- txt-3 (Vitelline membrane outer layer protein 1)
- vmo-1 (Vitelline membrane outer layer protein 1)
- W01A8.6 (Peptidase M14 domain-containing protein)
- W07B8.4 (Peptidase C1A papain C-terminal domain-containing protein)
- W10C8.5 (arginine kinase)
- Y105E8B.9 (Beta-glucuronidase)
- Y113G7B.15 (Pept_C1 domain-containing protein)
- Y18H1A.9 (Zinc carboxypeptidase A 1)
- Y19D10A.6 (Metalloendopeptidase)
- Y37D8A.2 (Putative phospholipase B-like 1)
- Y39F10C.1 (Apextrin C-terminal domain-containing protein;Small membrane protein)
- Y40B10B.1 (Vitelline membrane outer layer protein 1)
- Y40H7A.10 (Cathepsin L-like proteinase)
- Y46B2A.3 (Fibrinogen C-terminal domain-containing protein)
- Y46G5A.29 (uncharacterized protein)
- Y47G6A.19 (Zinc carboxypeptidase A 1)
- Y50D7A.13 (30S ribosomal protein S15;Peptidase metallopeptidase domain-containing protein)
- Y51A2D.1 (Pept_C1 domain-containing protein)
- Y51A2D.8 (Cysteine proteinase)
- Y53F4B.20 (Aminopeptidase)
- Y54E2A.9 (Vitelline membrane outer layer protein 1 homolog)
- Y55D9A.2 (G-patch domain-containing protein)
- Y57G11A.2 (Vitelline membrane outer layer protein 1)
- Y65B4A.2 (Peptidase C1A papain C-terminal domain-containing protein)
- Y71H2AM.25 (Peptidase C1A papain C-terminal domain-containing protein)
- Y71H2AR.2 (Peptidase C1A papain C-terminal domain-containing protein)
- ZC434.8 (putative arginine kinase ZC434.8)
- ZC434.9 (ShKT domain-containing protein)
- ZC513.2 (Lipid-binding serum glycoprotein C-terminal domain-containing protein)
- ZK813.6 (Kazal-like domain-containing protein)
- zmp-2 (Matrix metalloproteinase-B)
- zmp-3 (Matrix metalloproteinase-C)
- zmp-5 (Peptidase metallopeptidase domain-containing protein)

Genes annotated directly: is active in, IBA | located in, IEA (78):
C07A4.2 C07A4.3 C08G9.2 C49H3.16 cht-1 cht-3 cof-2 cwn-1 cwn-2 D2062.1 dpy-31 egl-20 F07A5.4 F09B12.3 F22E12.1 F23H12.5 F26E4.3 F35B12.10 hch-1 lin-44 lon-1 mec-1 mif-1 nas-1 nas-11
nas-12 nas-13 nas-14 nas-15 nas-16 nas-17 nas-18 nas-19 nas-2 nas-20 nas-21 nas-22 nas-23 nas-24 nas-25 nas-27 nas-28 nas-29 nas-3 nas-31 nas-32 nas-33 nas-36 nas-38 nas-39
nas-4 nas-5 nas-6 nas-7 nas-8 nas-9 pamn-1 pgal-1 R12A1.3 scl-3 sfrp-1 srp-1 srp-2 srp-3 srp-6 srp-7 srp-8 suro-1 tig-2 tig-3 toh-1 unc-122 vap-1 vap-2 W01A8.8
Y54F10AM.8 Y59C2A.1 ZK856.5

Genes annotated directly: located in, ISS (5):
thn-1 thn-2 thn-4 thn-5 thn-6

Further genes annotated to more specific terms (53):
- agr-1 (Agrin)
- B0393.5 (Nidogen)
- bli-1 (Cuticle collagen bli-1)
- bli-2 (Nematode cuticle collagen N-terminal domain-containing protein)
- C16E9.1 (VWFA domain-containing protein)
- C18H7.1 (VWFA domain-containing protein)
- C48E7.6 (Chondroitin sulfate proteoglycan 4)
- cdh-3 (Cadherin-3)
- col-115 (Col_cuticle_N domain-containing protein)
- col-135 (COLlagen)
- crld-1 (Protein disulfide isomerase crld-1)
- cut-6 (Cuticlin-6)
- dig-1 (Mesocentin)
- dpy-13 (Cuticle collagen dpy-13)
- dpy-5 (Cuticle collagen dpy-5)
- dpy-7 (Cuticle collagen dpy-7)
- elks-1 (ELKS/RAB6-interacting/CAST family member 2)
- emb-9 (Collagen alpha-1(IV) chain)
- ensh-1 (Fibrinogen C-terminal domain-containing protein)
- F23B12.4 (Reelin domain-containing protein;ShKT domain-containing protein)
- F26E4.7 (FAS1 domain-containing protein)
- fdr-1 (Fibrinogen C-terminal domain-containing protein)
- gon-1 (A disintegrin and metalloproteinase with thrombospondin motifs gon-1;Peptidase M12B domain-containing protein)
- grd-1 (Ground-like domain-containing protein)
- grd-11 (GRounDhog (hedgehog-like family))
- hog-1 (HintN domain-containing protein)
- hse-5 (D-glucuronyl C5-epimerase)
- itx-1 (InTestinal NeureXin-like)
- lam-1 (Laminin subunit beta-1)
- lam-2 (Laminin-like protein lam-2)
- lec-1 (32 kDa beta-galactoside-binding lectin;Galectin)
- let-2 (Collagen alpha-2(IV) chain)
- lon-3 (Cuticle collagen lon-3)
- mig-18 (Abnormal cell migration protein 18)
- mig-6 (Papilin)
- mua-3 (Transmembrane cell adhesion receptor mua-3)
- mup-4 (Transmembrane matrix receptor MUP-4)
- nid-1 (Nidogen)
- pat-3 (Integrin beta pat-3)
- prmn-1 (PRoMiNin (5-transmembrane domain glycoprotein) homolog)
- pxf-1 (Rap guanine nucleotide exchange factor;Rap guanine nucleotide exchange factor 2)
- rol-6 (Cuticle collagen rol-6)
- spon-1 (Spondin-1)
- T15B7.1 (Fibrinogen C-terminal domain-containing protein)
- T19D12.6 (Laminin G domain-containing protein)
- tln-1 (FERM domain-containing protein;I/LWEQ domain-containing protein;Talin central domain-containing protein)
- ttll-11 (Tubulin polyglutamylase ttll-11)
- unc-52 (Basement membrane proteoglycan;Basement membrane-specific heparan sulfate proteoglycan core protein;Ig-like domain-containing protein)
- VC5.2 (Laminin EGF-like domain-containing protein)
- Y43C5A.2 (Fibrinogen C-terminal domain-containing protein)
- zmp-1 (Matrix metalloproteinase-A)
- zmp-4 (Hemopexin;Peptidase metallopeptidase domain-containing protein)
- zmp-6 (Peptidase metallopeptidase domain-containing protein)
